positive regulation of adipose tissue development
Gallus gallus, Gene Ontology annotations

Any process that activates or increases the frequency, rate or extent of adipose tissue development.

Identifier: GO:1904179
Synonyms: up regulation of adipose tissue development; up-regulation of adipose tissue development; upregulation of adipose tissue development
Parent terms: is a positive regulation of developmental process; is a positive regulation of multicellular organismal process; is a regulation of adipose tissue development
Regulates: positively regulates adipose tissue development
Aspect: biological process
Evidence codes: IEA electronic annotation

Genes annotated directly: involved in, IEA (5):
- SH3PXD2B (SH3 and PX domains 2B)
- FAM83A (family with sequence similarity 83 member A)
- SIRT1 (sirtuin 1)
- LPL (lipoprotein lipase)
- SORL1 (sortilin related receptor 1)
